digestive tract development
Danio rerio, FishEnrichr library Phenotype GeneRIF Predicted zscore

Set type: genes predicted for the term from their co-expression with genes already linked to it

Genes (98):
- sae1 (SUMO1 activating enzyme subunit 1)
- snai1a (snail family zinc finger 1a)
- nucleolin (nucleolin multifunctional protein)
- gpr132b (G protein-coupled receptor 132b)
- rgs2 (regulator of G protein signaling 2)
- gpr84 (G protein-coupled receptor 84)
- wnt2ba (wingless-type MMTV integration site family, member 2Ba)
- gar1 (GAR1 ribonucleoprotein)
- dhx16 (DEAH-box helicase 16)
- foxa3 (forkhead box A3)
- hspb1 (heat shock protein family B (small) member 1)
- lft1 (lefty1)
- trappc11 (trafficking protein particle complex subunit 11)
- hes3 (hes family bHLH transcription factor 3)
- tsen54 (TSEN54 tRNA splicing endonuclease subunit)
- tspan36 (tetraspanin 36)
- nxt2 (nuclear transport factor 2-like export factor 2)
- rac1a (Rac family small GTPase 1a)
- fzd7b (frizzled class receptor 7b)
- arf1 (ARF GTPase 1)
- etv4 (ETS variant transcription factor 4)
- bmp2b (bone morphogenetic protein 2b)
- her1 (hairy-related 1)
- apela (apelin receptor early endogenous ligand)
- m17 (IL-6 subfamily cytokine M17)
- ifi30a (IFI30 lysosomal thiol reductase a)
- her5 (hairy-related 5)
- tbx16 (T-box transcription factor 16)
- her7 (hairy and enhancer of split related-7)
- ocrl (OCRL inositol polyphosphate-5-phosphatase)
- nrarpa (NOTCH regulated ankyrin repeat protein a)
- tp53 (tumor protein p53)
- cxcl8b.1 (C-X-C motif chemokine ligand 8b, tandem duplicate 1)
- pou5f3 (POU domain, class 5, transcription factor 3)
- tnfb (tumor necrosis factor b (TNF superfamily, member 2))
- nog1 (noggin 1)
- mdm2 (MDM2 proto-oncogene)
- mych (myelocytomatosis oncogene homolog)
- sall4 (spalt-like transcription factor 4)
- elavl1a (ELAV like RNA binding protein 1a)
- rap1b (RAP1B, member of RAS oncogene family)
- nherf1a (NHERF family PDZ scaffold protein 1a)
- slc7a7 (solute carrier family 7 member 7)
- csf3a (colony stimulating factor 3 (granulocyte) a)
- hdac1 (histone deacetylase 1)
- gsc (goosecoid)
- pnn (pinin, desmosome associated protein)
- ezh2 (enhancer of zeste 2 polycomb repressive complex 2 subunit)
- aplnrb (apelin receptor b)
- bms1 (BMS1 ribosome biogenesis factor)
- rac2 (Rac family small GTPase 2)
- brd2a (bromodomain containing 2a)
- pmaip1 (phorbol-12-myristate-13-acetate-induced protein 1)
- kri1 (KRI1 homolog)
- irx7 (iroquois homeobox 7)
- rer1 (retention in endoplasmic reticulum sorting receptor 1)
- polr1d (RNA polymerase I and III subunit D)
- il1b (interleukin 1, beta)
- ror2 (receptor tyrosine kinase-like orphan receptor 2)
- rbp7a (retinol binding protein 7a, cellular)
- otx2a (orthodenticle homeobox 2a)
- sox3 (SRY-box transcription factor 3)
- cers2b (ceramide synthase 2b)
- trpv1 (transient receptor potential cation channel, subfamily V, member 1)
- polr1c (RNA polymerase I and III subunit C)
- stm (starmaker)
- cxcl8a (C-X-C motif chemokine ligand 8a)
- il6 (interleukin 6 (interferon, beta 2))
- gadd45aa (growth arrest and DNA damage inducible alpha a)
- gata2a (GATA binding protein 2a)
- id3 (inhibitor of DNA binding 3)
- snw1 (SNW domain containing 1)
- ptpn11a (protein tyrosine phosphatase non-receptor type 11a)
- cdc25b (cell division cycle 25B)
- ddx39ab (DExD-box helicase 39Ab)
- metap2b (methionyl aminopeptidase 2b)
- ddx27 (DEAD-box helicase 27)
- alcamb (activated leukocyte cell adhesion molecule b)
- snu13b (SNU13 homolog, small nuclear ribonucleoprotein b (U4/U6.U5))
- gna13b (G protein subunit alpha 13b)
- vox (ventral homeobox)
- dkc1 (dyskerin pseudouridine synthase 1)
- ccm2 (CCM2 scaffold protein)
- sfrp1a (secreted frizzled-related protein 1a)
- cdx4 (caudal type homeobox 4)
- smad3b (SMAD family member 3b)
- crabp2b (cellular retinoic acid binding protein 2, b)
- tdgf1 (teratocarcinoma-derived growth factor 1)
- cxcl11.1 (C-X-C motif chemokine ligand 11, tandem duplicate 1)
- nop10 (NOP10 ribonucleoprotein homolog (yeast))
- dpy30 (dpy-30 histone methyltransferase complex regulatory subunit)
- her11 (hairy-related 11)
- ccnd1 (cyclin D1)
- slc43a1a (solute carrier family 43 member 1a)
- tfec (transcription factor EC)
- dvl2 (dishevelled segment polarity protein 2)
- akap12b (A-kinase anchoring protein 12b)
- fbl (fibrillarin rRNA 2'-O-methyltransferase)
